Organism: Xenopus tropicalis
Source: Alliance of Genome Resources disease annotations
Evidence codes: IEA electronic annotation

Associated genes (1):
- kcnc2 (potassium channel, voltage gated Shaw related subfamily C, member 2): implicated via orthology, IEA based on KCNC2 (Hsa)

Disease: developmental and epileptic encephalopathy 103
A developmental and epileptic encephalopathy characterized by onset of various types of seizures in the first year of life that has material basis in heterozygous mutation in the KCNC2 gene on chromosome 12q21.
Identifier: DOID:0070389
Synonyms: DEE103; early infantile epileptic encephalopathy 103; KCNC2-RELATED DISORDER
Parent terms: is a autosomal dominant disease; is a developmental and epileptic encephalopathy
